Compounds and their targets, Probes & Drugs
Organism: Homo sapiens
Each line gives the genes, then the name.

FLT3 (covalent) -> PD169360
FLT3 (covalent) -> PD235028
FLT3 (covalent) -> PD235029
FLT3 (covalent) -> PD235030
FLT3 (covalent) -> PD235033
FLT3 (covalent) -> PD235034
FLT3 (covalent) -> PD235035
FLT3 (covalent) -> PD235036
FLT3 (covalent) -> PD235037
FLT3 (covalent) -> PD235038
FLT3 (covalent; biochemical pActivity 4.8) -> PD138992
FLT3 (covalent; biochemical pActivity 4.85) -> PD139226
FLT3 (covalent; biochemical pActivity 4.88) -> PD138993
FLT3 (covalent; biochemical pActivity 4.9) -> PD169263
FLT3 (covalent; biochemical pActivity 4.9) -> PD169264
FLT3 (covalent; biochemical pActivity 4.9) -> PD169265
FLT3 (covalent; biochemical pActivity 4.9) -> PD169278
FLT3 (covalent; biochemical pActivity 4.9) -> PD169285
FLT3 (covalent; biochemical pActivity 4.9) -> PD169286
FLT3 (covalent; biochemical pActivity 4.9) -> PD169288
FLT3 (covalent; biochemical pActivity 4.94) -> PD169318
FLT3 (covalent; biochemical pActivity 4.97) -> PD138990
FLT3 (covalent; biochemical pActivity 4.97) -> PD169302
FLT3 (covalent; biochemical pActivity 4.98) -> PD169284
FLT3 (covalent; biochemical pActivity 4.99) -> PD169272
FLT3 (covalent; biochemical pActivity 5.03) -> PD169347
FLT3 (covalent; biochemical pActivity 5.04) -> PD169321
FLT3 (covalent; biochemical pActivity 5.05) -> PD138989
FLT3 (covalent; biochemical pActivity 5.06) -> PD169276
FLT3 (covalent; biochemical pActivity 5.08) -> PD138995
FLT3 (covalent; biochemical pActivity 5.12) -> PD169258
FLT3 (covalent; biochemical pActivity 5.15) -> PD169315
FLT3 (covalent; biochemical pActivity 5.16) -> PD169279
FLT3 (covalent; biochemical pActivity 5.19) -> PD169249
FLT3 (covalent; biochemical pActivity 5.2) -> PD169283
FLT3 (covalent; biochemical pActivity 5.22) -> PD169251
FLT3 (covalent; biochemical pActivity 5.22) -> PD169252
FLT3 (covalent; biochemical pActivity 5.22) -> PD169256
FLT3 (covalent; biochemical pActivity 5.23) -> PD169325
FLT3 (covalent; biochemical pActivity 5.24) -> PD169280
